magea2
Homo sapiens, Harmonizome dataset GeneRIF Biological Term Annotations

melanoma antigen family A2. This gene is a member of the MAGEA gene family. The members of this family encode proteins with 50 to 80% sequence identity to each other. The promoters and first exons of the MAGEA genes show considerable variability, suggesting that the existence of this gene family enables the same function to be expressed under different transcriptional controls. The MAGEA genes are clustered at chromosomal location Xq28. They have been implicated in some hereditary disorders, such as dyskeratosis congenita. This gene has two identical copies at different loci. Alternatively spliced transcript variants encoding the same protein have been identified for this gene. [provided by RefSeq, Jul 2008] (NCBI Entrez Gene Database, 4101)

Set type: biological term
Association: gene-biological term associations from literature-supported statements describing functions of genes
Measurement: association by literature curation

Genes (3):
- AJAP1 (adherens junctions associated protein 1)
- MAGEA2 (MAGE family member A2)
- TP53 (tumor protein p53)
